Organism: Homo sapiens
Source: Enrichr library lncHUB lncRNA Co-Expression
Set type: genes whose expression correlates most with the named gene across public RNA-seq samples
Resource: https://amp.pharm.mssm.edu/lnchub/

Genes (100):
- ODF4 (outer dense fiber of sperm tails 4)
- SEC14L5 (SEC14 like lipid binding 5)
- ALCAM (activated leukocyte cell adhesion molecule)
- ADH1C (alcohol dehydrogenase 1C (class I), gamma polypeptide)
- DNA2 (DNA replication helicase/nuclease 2)
- XRCC3 (X-ray repair cross complementing 3)
- TLK1 (tousled like kinase 1)
- PLSCR2 (phospholipid scramblase 2)
- AKR1C2 (aldo-keto reductase family 1 member C2)
- KCNE3 (potassium voltage-gated channel subfamily E regulatory subunit 3)
- SIPA1L1 (signal induced proliferation associated 1 like 1)
- TTC9 (tetratricopeptide repeat domain 9)
- DCLRE1A (DNA cross-link repair 1A)
- REDIC1 (regulator of DNA class I crossover intermediates 1)
- FECH (ferrochelatase)
- BMP3 (bone morphogenetic protein 3)
- GTF2A1 (general transcription factor IIA subunit 1)
- CABYR (calcium binding tyrosine phosphorylation regulated)
- PHF8 (PHD finger protein 8)
- SLC2A12 (solute carrier family 2 member 12)
- SGPL1 (sphingosine-1-phosphate lyase 1)
- GCLM (glutamate-cysteine ligase modifier subunit)
- PTDSS1 (phosphatidylserine synthase 1)
- NT5DC4 (5'-nucleotidase domain containing 4)
- GCLC (glutamate-cysteine ligase catalytic subunit)
- MAFG (MAF bZIP transcription factor G)
- ESRP1 (epithelial splicing regulatory protein 1)
- HLCS (holocarboxylase synthetase)
- OTUD6B (OTU deubiquitinase 6B)
- MED6 (mediator complex subunit 6)
- PHB2 (prohibitin 2)
- ZFAT (zinc finger and AT-hook domain containing)
- TALDO1 (transaldolase 1)
- TEX13A (testis expressed 13A)
- SHISA9 (shisa family member 9)
- INTS8 (integrator complex subunit 8)
- CERS4 (ceramide synthase 4)
- WDR45B (WD repeat domain 45B)
- MTDH (metadherin)
- MAGEA3 (MAGE family member A3)
- KATNBL1 (katanin regulatory subunit B1 like 1)
- NAA50 (N-alpha-acetyltransferase 50, NatE catalytic subunit)
- FGFR1 (fibroblast growth factor receptor 1)
- OR13D1 (olfactory receptor family 13 subfamily D member 1)
- SLC2A3 (solute carrier family 2 member 3)
- NR0B1 (nuclear receptor subfamily 0 group B member 1)
- ZNF705D (zinc finger protein 705D)
- RFPL4B (ret finger protein like 4B)
- TXNRD1 (thioredoxin reductase 1)
- BARHL2 (BarH like homeobox 2)
- IRAK1 (interleukin 1 receptor associated kinase 1)
- TPD52L1 (TPD52 like 1)
- BRF1 (BRF1 general transcription factor IIIB subunit)
- YY1 (YY1 transcription factor)
- OR51B5 (olfactory receptor family 51 subfamily B member 5)
- CNBP (CCHC-type zinc finger nucleic acid binding protein)
- AKR1B15 (aldo-keto reductase family 1 member B15)
- SPP1 (secreted phosphoprotein 1)
- ZNF705B (zinc finger protein 705B)
- MTA1 (metastasis associated 1)
- CCKBR (cholecystokinin B receptor)
- SIGLECL1 (SIGLEC family like 1)
- HBE1 (hemoglobin subunit epsilon 1)
- AKR1B10 (aldo-keto reductase family 1 member B10)
- SLCO6A1 (solute carrier organic anion transporter family member 6A1)
- GTF2E1 (general transcription factor IIE subunit 1)
- KCNK18 (potassium two pore domain channel subfamily K member 18)
- SMIM21 (small integral membrane protein 21)
- OR51B4 (olfactory receptor family 51 subfamily B member 4)
- PYCR1 (pyrroline-5-carboxylate reductase 1)
- EOMES (eomesodermin)
- PANX2 (pannexin 2)
- SMS (spermine synthase)
- MRGPRX2 (MAS related GPR family member X2)
- GSR (glutathione-disulfide reductase)
- SLC7A11 (solute carrier family 7 member 11)
- OTX2 (orthodenticle homeobox 2)
- CPSF2 (cleavage and polyadenylation specific factor 2)
- OR52I1 (olfactory receptor family 52 subfamily I member 1)
- REPS1 (RALBP1 associated Eps domain containing 1)
- TBL1XR1 (TBL1X/Y related 1)
- TEX22 (testis expressed 22)
- GULP1 (GULP PTB domain containing engulfment adaptor 1)
- CBX2 (chromobox 2)
- PGD (phosphogluconate dehydrogenase)
- TRIM28 (tripartite motif containing 28)
- TBPL1 (TATA-box binding protein like 1)
- SUMO3 (small ubiquitin like modifier 3)
- NTN5 (netrin 5)
- BTBD6 (BTB domain containing 6)
- MNAT1 (MNAT1 component of CDK activating kinase)
- EIF4G1 (eukaryotic translation initiation factor 4 gamma 1)
- G6PD (glucose-6-phosphate dehydrogenase)
- CCDC85C (coiled-coil domain containing 85C)
- ZIC3 (Zic family zinc finger 3)
- SELENOI (selenoprotein I)
- CLIC6 (CLIC family member 6)
- CCNK (cyclin K)
- SIX4 (SIX homeobox 4)
- MAGEA6 (MAGE family member A6)

Gene set: LINC01467
